# age dependent somatic depletion of fat

Organism: Caenorhabditis elegans
Source: WormBase phenotype annotations

A depletion of somatic, but not germline, lipid stores are observed near the end of the reproductive period.

Genes whose perturbation gives this phenotype (1):
- skn-1 (BZIP domain-containing protein;Protein skinhead-1): (allele) WBPaper00048925

Identifier: WBPhenotype:0002392
Parent terms: is a fat content reduced
